# deoxyribonucleoside triphosphate catabolic process

Organism: Mus musculus
Source: Gene Ontology annotations
Aspect: biological process
Evidence codes: IEA electronic annotation

The chemical reactions and pathways resulting in the breakdown of a deoxyribonucleoside triphosphate, a compound consisting of a nucleobase linked to a deoxyribose sugar esterified with triphosphate on the sugar.

Genes annotated directly (1):
- Itpa (inosine triphosphatase (nucleoside triphosphate pyrophosphatase)): involved in, IEA

Further genes annotated to more specific terms (6):
Ada, Dctpp1, Dut, Nudt15, Nudt16, Samhd1

Identifier: GO:0009204
Synonyms: deoxyribonucleoside triphosphate breakdown; deoxyribonucleoside triphosphate catabolism; deoxyribonucleoside triphosphate degradation
Parent terms: is a nucleotide catabolic process; is a deoxyribonucleoside triphosphate metabolic process; is a deoxyribose phosphate catabolic process
Child terms with annotated genes: dGTP catabolic process (2); dCTP catabolic process (1); dITP catabolic process (1); dATP catabolic process (2); dUTP catabolic process (1)
